# oxalate transmembrane transporter activity

Organism: Gallus gallus
Source: Gene Ontology annotations
Aspect: molecular function
Evidence codes: IBA biological aspect of ancestor; IEA electronic annotation

Enables the transfer of oxalate from one side of a membrane to the other. Oxalate, or ethanedioic acid, occurs in many plants and is highly toxic to animals.

Genes annotated directly (3):
- SLC26A2 (solute carrier family 26 member 2): enables, IBA; IEA
- SLC26A6 (solute carrier family 26 member 6): enables, IBA; IEA
- SLC26A8 (solute carrier family 26 member 8): enables, IBA; IEA

Genes annotated directly: enables, IBA (6):
LOC100859549 SLC26A1 SLC26A3 SLC26A4 SLC26A5 SLC26A9

Identifier: GO:0019531
Synonyms: oxalic acid transporter activity
Parent terms: is a dicarboxylic acid transmembrane transporter activity
Child terms with annotated genes: oxalate:chloride antiporter activity (1)
